microRNA set: KLHL17
Species: Homo sapiens
Database: miEAA, NPInter mature

microRNAs (11):
hsa-miR-30a-3p hsa-miR-641 hsa-miR-30b-3p hsa-miR-548u hsa-miR-549a-3p hsa-miR-577 hsa-miR-30d-3p hsa-miR-1204 hsa-miR-132-3p hsa-miR-30c-1-3p hsa-miR-30e-3p
